# Leukoencephalopathy

Organism: Homo sapiens
Source: Harmonizome dataset DisGeNET Gene-Disease Associations
Set type: disease
Association: gene-disease associations curated from genetic association studies
Measurement: genetic association by data aggregation from genome-wide association and other genetic association studies

This term describes abnormality of the white matter of the cerebrum resulting from damage to the myelin sheaths of nerve cells. (Human Phenotype Ontology, HP_0002352)

Genes (261):
AARS2, ABL1, ACTB, AHI1, AHSA1, AIFM1, AIMP2, AKT1, ALK, ANXA2, APBB1, APP, AQP9, ARSF, ATG7, ATR, ATRX, AZIN2, BCL2, BCR, BLNK, BRCA1, CAMP, CASP3, CASP8,
CASP9, CAT, CBLL2, CCDC6, CCL2, CCND1, CCR5, CD14, CD274, CD44, CD6, CD9, CDK4, CDK6, CEBPB, CEBPE, CHP1, CISH, CLCN2, COL11A2, CRK, CSF2, CSF3, CTDSP1, CTDSPL,
CTLA4, CTSG, CXCL1, CXCL10, CXCL5, CXCL8, DARS1, DARS2, DAXX, DCTN4, DCTN6, DDIT4, DDR2, DEFB4A, DEFB4B, DISC1, DNMT1, EGF, EGR1, EIF4E, ELANE, ELK4, EML4, ESR2, FAS,
FGFR1, FOXO3, FYB1, GAD1, GADL1, GCN1, GFAP, GINS2, GKN1, GORASP1, GRAP2, GTF2H1, HBB, HDAC1, HDAC9, HIF1A, HIPK2, HIRA, HLA-A, HLA-DRB1, HMBOX1, HOXD9, HPGDS, HTR2A, IFI16,
IFI27, IFNB1, IFNG, IGHMBP2, IKBKG, IL1B, IL37, IL7, IRF8, ISG15, ITGAL, JAG1, KAT5, KAT6A, KHDRBS1, KRAS, KRT19, KRT20, LAMC2, LMNB1, MAD1L1, MAGT1, MAPK1, MAPK14, MBP,
MDM2, MKNK1, MMP9, MNAT1, MS4A1, MTOR, MUL1, MXD1, MXD4, MYB, NBN, NCKIPSD, NCOA3, NCOR1, NDUFA2, NEFL, NFATC1, NLRP2, NPB, NPM1, NRSN1, NSMCE2, NT5C3A, NUP62, ORC5,
PADI4, PARP1, PAX5, PCNA, PDCD1, PDIK1L, PIN1, PLAU, PLAUR, PLG, PML, POLDIP2, POU2AF1, PPARG, PPARGC1A, PRAM1, PRKCD, PRKN, PRNP, PROM2, PRPF8, PSAP, PSMB8, PSMD4, PSMD9,
PTK2B, PTPRH, RAB40B, RAD21, RAD51, RAG1, RARA, RARB, RARS1, RARS2, RELA, RNASET2, RNF19A, RNF4, RNPEP, RUNX1, RUNX1T1, RXRA, SCARB1, SCLT1, SCP2, SCPEP1, SENP1, SENP3, SERPINB2,
SERPINF1, SGSM3, SLC34A2, SLC50A1, SMARCA1, SMC5, SNIP1, SOAT1, SOCS1, SP100, SPIB, SQSTM1, SRSF1, STAT1, STAT3, SUMO1, SUMO2, SUMO3, SUZ12, SYCP1, SYCP3, SYT1, TAT, TBPL1, TCHP,
TERF1, TERF2, TERT, TET2, TFPI, TGFB1, TGFBR2, THBD, THY1, TICAM2, TMED2, TMED7, TMED7-TICAM2, TMEM107, TMEM151B, TNF, TNFRSF1A, TNFSF10, TP53, TPPP, TRAP, TRIM69, UBA1, UBA7, UCN3,
UGT1A10, USP7, VEGFA, WDR4, WNK1, XPO1, XPR1, XRCC1, ZBTB16, ZMYM2, ZNRD2

Link: https://www.disgenet.org/browser/0/1/0/C0023524
